Organism: Arabidopsis thaliana
Source: Gene Ontology annotations
Aspect: cellular component
Evidence codes: IBA biological aspect of ancestor

Genes annotated directly (1):
- SNX1 (sorting nexin 1): part of, IBA

GO term: retromer, tubulation complex
The dimeric subcomplex of the retromer, believed to be peripherally associated with the membrane. This dimeric complex is responsible for remodeling endosomal membranes to form a tube-structure to which cargo molecules are selected for recycling. The budding yeast complex comprises Vps5p and Vps17p, and may contain multiple copies of a Vps5p/Vps17p dimer. The mammalian complex contains SNX1 or SNX2 dimerized with SNX5 or SNX6.
Identifier: GO:0030905
Synonyms: heterodimeric membrane-deforming retromer subcomplex; retromer complex, outer shell; SNX-BAR dimer
Parent terms: is a membrane protein complex; part of retromer complex
